5-aminolevulinate synthase activity
Aspergillus nidulans FGSC A4, Gene Ontology annotations

Catalysis of the reaction: glycine + H+ + succinyl-CoA = 5-aminolevulinate + CO2 + CoA.

Identifier: GO:0003870
Parent terms: is a N-succinyltransferase activity
Aspect: molecular function
Evidence codes: IBA biological aspect of ancestor; IEA electronic annotation; ISS sequence or structural similarity

Genes annotated directly (1):
- hemA (5-aminolevulinic acid synthase HemA): enables, IBA; IEA; ISS
